Organism: Rattus norvegicus
Source: Gene Ontology annotations
Aspect: molecular function
Evidence codes: IEA electronic annotation; ISO sequence orthology; ISS sequence or structural similarity

Genes annotated directly (3):
- Cyp1a1 (cytochrome P450, family 1, subfamily a, polypeptide 1): enables, IEA; ISO
- Cyp4a1 (cytochrome P450, family 4, subfamily a, polypeptide 1): enables, IEA
- Cyp4f18 (cytochrome P450, family 4, subfamily f, polypeptide 18): enables, ISS; ISO

Genes annotated directly: enables, ISO (4):
- Cyp2e1 (cytochrome P450, family 2, subfamily e, polypeptide 1)
- Cyp2c6 (cytochrome P450, family 2, subfamily C, polypeptide 6)
- Cyp2c6v1l1 (cytochrome P450, family 2, subfamily C, polypeptide 6, variant 1 like 1)
- LOC134485234 (cytochrome P450 2C6-like)

GO term: long-chain fatty acid omega-1 hydroxylase activity
Catalysis of the reaction: an (omega-1)-ethyl long-chain fatty acid + O2 + reduced [NADPH-hemoprotein reductase] = an (omega-1)-hydroxy-long-chain fatty acid + H+ + H2O + oxidized [NADPH-hemoprotein reductase. A long-chain fatty acid has an aliphatic tail containing 13 to 22 carbons.
Identifier: GO:0120319
Parent terms: is a fatty acid omega-1 hydroxylase activity
